response to nitric oxide
Homo sapiens, miEAA, miRPathDB GO Biological process mature

microRNAs (5):
hsa-miR-223-3p, hsa-miR-200c-3p, hsa-miR-132-3p, hsa-miR-106b-3p, hsa-miR-9-3p
